Organism: Homo sapiens
Source: Enrichr library lncHUB lncRNA Co-Expression
Set type: genes whose expression correlates most with the named gene across public RNA-seq samples
Resource: https://amp.pharm.mssm.edu/lnchub/

Genes (100):
- ALKBH7 (alkB homolog 7, RNA demethylase)
- ANAPC11 (anaphase promoting complex subunit 11)
- ANAPC15 (anaphase promoting complex subunit 15)
- ARAF (A-Raf proto-oncogene, serine/threonine kinase)
- ARL6IP4 (ARF like GTPase 6 interacting protein 4)
- AURKAIP1 (aurora kinase A interacting protein 1)
- BNIP1 (BCL2 interacting protein 1)
- BOLA2B (bolA family member 2B)
- CCDC142 (coiled-coil domain containing 142)
- CCDC22 (CCC complex scaffolding subunit CCDC22)
- CCDC51 (coiled-coil domain containing 51)
- CCNQ (cyclin Q)
- CDC26 (cell division cycle 26)
- CHCHD5 (coiled-coil-helix-coiled-coil-helix domain containing 5)
- CIAO2B (cytosolic iron-sulfur assembly component 2B)
- CLPP (caseinolytic mitochondrial matrix peptidase proteolytic subunit)
- COPE (coat protein complex I subunit epsilon)
- COX14 (cytochrome c oxidase assembly factor COX14)
- COX7B (cytochrome c oxidase subunit 7B)
- CTU2 (cytosolic thiouridylase subunit 2)
- DMAC1 (distal membrane arm assembly component 1)
- FAM174C (family with sequence similarity 174 member C)
- FAM3A (FAM3 metabolism regulating signaling molecule A)
- FAU (FAU ubiquitin like and ribosomal protein S30 fusion)
- HSD17B10 (hydroxysteroid 17-beta dehydrogenase 10)
- IDH3G (isocitrate dehydrogenase (NAD(+)) 3 non-catalytic subunit gamma)
- LAGE3 (L antigen family member 3)
- LAMTOR4 (late endosomal/lysosomal adaptor, MAPK and MTOR activator 4)
- LSM10 (LSM10, U7 small nuclear RNA associated)
- LSM7 (LSM7 homolog, U6 small nuclear RNA and mRNA degradation associated)
- MAP2K2 (mitogen-activated protein kinase kinase 2)
- MCTS1 (MCTS1 re-initiation and release factor)
- MICOS13 (mitochondrial contact site and cristae organizing system subunit 13)
- MRPL11 (mitochondrial ribosomal protein L11)
- MRPL12 (mitochondrial ribosomal protein L12)
- MRPL22 (mitochondrial ribosomal protein L22)
- MRPL23 (mitochondrial ribosomal protein L23)
- MRPL4 (mitochondrial ribosomal protein L4)
- MRPL52 (mitochondrial ribosomal protein L52)
- MRPL53 (mitochondrial ribosomal protein L53)
- MRPL54 (mitochondrial ribosomal protein L54)
- MRPS11 (mitochondrial ribosomal protein S11)
- MRPS12 (mitochondrial ribosomal protein S12)
- MRPS2 (mitochondrial ribosomal protein S2)
- MRPS24 (mitochondrial ribosomal protein S24)
- MRPS34 (mitochondrial ribosomal protein S34)
- NAA10 (N-alpha-acetyltransferase 10, NatA catalytic subunit)
- NDUFA11 (NADH:ubiquinone oxidoreductase subunit A11)
- NDUFA13 (NADH:ubiquinone oxidoreductase subunit A13)
- NDUFA2 (NADH:ubiquinone oxidoreductase subunit A2)
- NDUFA7 (NADH:ubiquinone oxidoreductase subunit A7)
- NDUFAF2 (NADH:ubiquinone oxidoreductase complex assembly factor 2)
- NDUFB11 (NADH:ubiquinone oxidoreductase subunit B11)
- NDUFB7 (NADH:ubiquinone oxidoreductase subunit B7)
- NDUFS7 (NADH:ubiquinone oxidoreductase core subunit S7)
- NHP2 (NHP2 ribonucleoprotein)
- NOP16 (NOP16 nucleolar protein)
- NOSIP (nitric oxide synthase interacting protein)
- NTMT1 (N-terminal Xaa-Pro-Lys N-methyltransferase 1)
- NUBP2 (NUBP iron-sulfur cluster assembly factor 2, cytosolic)
- PAM16 (presequence translocase associated motor 16)
- PEX16 (peroxisomal biogenesis factor 16)
- PLEKHJ1 (pleckstrin homology domain containing J1)
- POLR1H (RNA polymerase I subunit H)
- PQBP1 (polyglutamine binding protein 1)
- PSMD9 (proteasome 26S subunit, non-ATPase 9)
- REX1BD (required for excision 1-B domain containing)
- RNF113A (ring finger protein 113A)
- ROMO1 (reactive oxygen species modulator 1)
- RPL18A (ribosomal protein L18a)
- RPL26L1 (ribosomal protein L26 like 1)
- RPP25L (ribonuclease P/MRP subunit p25 like)
- RPS21 (ribosomal protein S21)
- RPS9 (ribosomal protein S9)
- SDHAF1 (succinate dehydrogenase complex assembly factor 1)
- SELENOH (selenoprotein H)
- SF3B5 (splicing factor 3b subunit 5)
- SHLD1 (shieldin complex subunit 1)
- SIRT6 (sirtuin 6)
- SIVA1 (SIVA1 apoptosis inducing factor)
- SMIM26 (small integral membrane protein 26)
- SSNA1 (SS nuclear autoantigen 1)
- SUV39H1 (SUV39H1 histone lysine methyltransferase)
- TIMM10 (translocase of inner mitochondrial membrane 10)
- TIMM13 (translocase of inner mitochondrial membrane 13)
- TIMM17B (translocase of inner mitochondrial membrane 17B)
- TMEM160 (transmembrane protein 160)
- TMEM187 (transmembrane protein 187)
- TPGS1 (tubulin polyglutamylase complex subunit 1)
- TRAPPC2L (trafficking protein particle complex subunit 2L)
- TRAPPC5 (trafficking protein particle complex subunit 5)
- UQCC4 (ubiquinol-cytochrome c reductase complex assembly factor 4)
- UQCR11 (ubiquinol-cytochrome c reductase, complex III subunit XI)
- UQCRQ (ubiquinol-cytochrome c reductase complex III subunit VII)
- URGCP-MRPS24 (URGCP-MRPS24 readthrough)
- USE1 (unconventional SNARE in the ER 1)
- UXT (ubiquitously expressed prefoldin like chaperone)
- ZNF524 (zinc finger protein 524)
- ZNF593 (zinc finger protein 593)
- ZNF771 (zinc finger protein 771)

Gene list: UXT-AS1
